# hyperphosphatasia with impaired intellectual development syndrome 2

Organism: Drosophila melanogaster
Source: Alliance of Genome Resources disease annotations
Evidence codes: IEA electronic annotation

A hyperphosphatasia with impaired intellectual development syndrome that has material basis in compound heterozygous mutation in the PIGO gene on chromosome 9p13.

Associated genes (1):
- PIG-O (Phosphatidylinositol glycan anchor biosynthesis class O): implicated via orthology, IEA based on PIGO (Hsa)

Identifier: DOID:0070434
Synonyms: GLYCOSYLPHOSPHATIDYLINOSITOL BIOSYNTHESIS DEFECT 6; GPIBD6; HPMRS2; HYPERPHOSPHATASIA WITH INTELLECTUAL DISABILITY SYNDROME 2; Hyperphosphatasia with Mental Retardation Syndrome 2; PIGO-RELATED CONDITION
Parent terms: is a hyperphosphatasia with impaired intellectual development syndrome
